Organism: Danio rerio
Source: FishEnrichr library GO Biological Process 2018
Set type: genes annotated to a Gene Ontology biological process

Genes (35):
- baiap2l2b (BAR/IMD domain containing adaptor protein 2 like 2b)
- rnd3a (Rho family GTPase 3a)
- baiap2l1b (BAR/IMD domain containing adaptor protein 2 like 1b)
- rhoac (ras homolog gene family, member Ac)
- espnla (espin like a)
- rhoaa (ras homolog gene family, member Aa)
- add1 (adducin 1 (alpha))
- baiap2a (BAR/IMD domain containing adaptor protein 2a)
- rnd1b (Rho family GTPase 1b)
- baiap2b (BAR/IMD domain containing adaptor protein 2b)
- baiap2l1a (BAR/IMD domain containing adaptor protein 2 like 1a)
- espn (espin)
- add3b (adducin 3 (gamma) b)
- lcp1 (lymphocyte cytosolic protein 1 (L-plastin))
- fscn1a (fascin actin-bundling protein 1a)
- rnd3b (Rho family GTPase 3b)
- ppp1r12a (protein phosphatase 1, regulatory subunit 12A)
- baiap2l2a (BAR/IMD domain containing adaptor protein 2 like 2a)
- rnd2 (Rho family GTPase 2)
- fscn1b (fascin actin-bundling protein 1b)
- pls3 (plastin 3 (T isoform))
- add3a (adducin 3 (gamma) a)
- fscn2b (fascin actin-bundling protein 2, retinal b)
- espnlb (espin like b)
- fscn2a (fascin actin-bundling protein 2, retinal a)
- clmnb (calmin b)
- add2 (adducin 2 (beta))
- rhoab (ras homolog gene family, member Ab)
- rhocb (ras homolog family member Cb)
- pls1 (plastin 1 (I isoform))
- zgc:158689 (zgc:158689)
- rhoca (ras homolog family member Ca)
- rhof (ras homolog family member F)
- aif1l (allograft inflammatory factor 1 like)
- rnd1a (Rho family GTPase 1a)

Gene list: actin filament bundle assembly (GO:0051017)
